microRNA set: GO0046882 negative regulation of follicle stimulating hormone secretion
Species: Mus musculus
Database: miEAA, miRWalk GO mature

microRNAs (4):
- mmu-miR-190a-5p
- mmu-miR-19b-3p
- mmu-miR-301b-3p
- mmu-miR-503-5p
